Organism: Homo sapiens
Source: DisGeNET, all sources
Class: Disease or Syndrome

Score below 0.1, mostly text-mined (23):
- TNF (tumor necrosis factor)
- IL6 (interleukin 6)
- CXCL8 (C-X-C motif chemokine ligand 8)
- IL10 (interleukin 10)
- CSF2 (colony stimulating factor 2)
- FCGR1A (Fc gamma receptor Ia)
- IFNG (interferon gamma)
- IL17A (interleukin 17A)
- TLR2 (toll like receptor 2)
- ICAM1 (intercellular adhesion molecule 1)
- IL1B (interleukin 1 beta)
- IL2RA (interleukin 2 receptor subunit alpha)
- IL4 (interleukin 4)
- IL15 (interleukin 15)
- ISG20 (interferon stimulated exonuclease gene 20)
- MIF (macrophage migration inhibitory factor)
- PTX3 (pentraxin 3)
- SDHD (succinate dehydrogenase complex subunit D)
- SELE (selectin E)
- TLR1 (toll like receptor 1)
- TSC1 (TSC complex subunit 1)
- TSC2 (TSC complex subunit 2)
- FOXP3 (forkhead box P3)

Disease: Erythema nodosum leprosum
UMLS: C0343467
